Organism: Danio rerio
Source: Gene Ontology annotations
Aspect: biological process
Evidence codes: ISS sequence or structural similarity

Genes annotated directly (3):
- cnep1r1 (CTD nuclear envelope phosphatase 1 regulatory subunit 1): involved in, ISS
- ctdnep1a (CTD nuclear envelope phosphatase 1a): involved in, ISS
- ctdnep1b (CTD nuclear envelope phosphatase 1b): involved in, ISS

GO term: positive regulation of triglyceride biosynthetic process
Any process that increases the rate, frequency, or extent of triglyceride biosynthesis. Triglyceride biosynthesis is the collection of chemical reactions and pathways resulting in the formation of triglyceride, any triester of glycerol.
Identifier: GO:0010867
Synonyms: positive regulation of triacylglycerol biosynthetic process
Parent terms: is a regulation of triglyceride biosynthetic process; is a positive regulation of lipid biosynthetic process; is a positive regulation of triglyceride metabolic process
Regulates: positively regulates triglyceride biosynthetic process
